# mesectoderm development

Organism: Drosophila melanogaster
Source: Gene Ontology annotations
Aspect: biological process
Evidence codes: IMP mutant phenotype

The process whose specific outcome is the progression of the mesectoderm over time, from its formation to the mature structure. In animal embryos, mesectoderm development processes give rise to both mesoderm and ectoderm tissues.

Genes annotated directly (6):
- cta (concertina): involved in, IMP PMID:26780298
- fog (folded gastrulation): involved in, IMP PMID:26780298
- Gbeta13F (G protein beta subunit 13F): involved in, IMP PMID:26780298
- Ggamma1 (G protein gamma subunit 1): involved in, IMP PMID:26780298
- mthl1 (methuselah-like 1): involved in, IMP PMID:26780298
- smog (smog): involved in, IMP PMID:26780298

Identifier: GO:0048383
Parent terms: is a tissue development; is a animal gross anatomical part developmental process; part of ectoderm development; part of mesoderm development
